Pathway: cholesterol ester storage disease pathway
Species: Rattus norvegicus
Database: Rat Genome Database Pathway Ontology annotations
Description: An autosomal recessive condition due to defects in the acid lipase gene.
Identifier: PW:0002347
Parent terms: is a lysosomal storage disease pathway; is a inborn error of lipid metabolism pathway
Child terms with annotated genes: Wolman disease pathway (22)
Evidence codes: ISO sequence orthology

Genes annotated directly: ISO from SMPDB (22):
Acat2 Cyp51 Dhcr24 Ebp Fdft1 Fdps Ggps1 Hmgcr Hmgcs1 Hsd17b7 Idi1 Lipa Lss Msmo1 Mvd Mvk Nsdhl Pmvk Sc5d Soat1 Sqle Tm7sf2
